Organism: Homo sapiens
Source: GenCC gene-disease validity submissions

Genes (1):
- TRRAP (transformation/transcription domain associated protein): moderate (autosomal dominant, Ambry Genetics); definitive (autosomal dominant, Illumina) PMID:23042115 PMID:24792116; strong (autosomal dominant, Labcorp Genetics (formerly Invitae)) PMID:30827496; strong (autosomal dominant, G2P) PMID:30424743 PMID:30827496; 1 more

Disease: developmental delay with or without dysmorphic facies and autism
Identifier: MONDO:0032760
